ORMDL1
Homo sapiens, miEAA, miRTarBase mature

microRNAs (12):
- hsa-miR-3682-5p
- hsa-miR-1291
- hsa-miR-100-5p
- hsa-miR-4720-3p
- hsa-miR-4495
- hsa-miR-328-3p
- hsa-miR-6775-3p
- hsa-miR-99a-5p
- hsa-miR-4290
- hsa-miR-6851-3p
- hsa-miR-4804-3p
- hsa-miR-548c-3p
